# regulation of apoptotic signaling pathway (GO:2001233)

Organism: Caenorhabditis elegans
Source: WormEnrichr library GO Biological Process AutoRIF Predicted zscore
Set type: genes predicted for the term from their co-expression with genes already linked to it

Genes (200):
sqst-1, C50B6.3, set-16, eipr-1, spk-1, rskn-1, unc-71, dsh-1, ippk-1, npp-7, noca-1, hsf-1, apx-1, tag-266, daf-19, atf-7, nfyb-1, dgk-4, nosr-1, pdzd-8, cey-1, unc-84, wdr-20, F41H10.3, B0511.12,
skr-21, snrp-200, kin-4, mtm-6, cyk-1, unc-16, rlbp-1, rbm-26, dip-2, K09F5.6, nhl-2, ptc-1, C05E11.3, cdc-14, F54B11.5, lgl-1, jmjd-2, C50F2.2, hmp-2, hrpu-1, pbrm-1, cnt-2, F12A10.8, lat-1, lin-59,
gsox-1, T28B11.1, pup-2, cyld-1, let-711, spe-39, unc-40, pqn-20, sel-5, clk-2, W09G3.6, sur-2, epn-1, M01B12.4, grk-1, M03C11.3, pqe-1, Y119C1B.10, ztf-8, tol-1, phac-1, hmp-1, rig-4, lst-6, cbp-1,
sup-17, dpy-27, tam-1, ZK688.5, ehs-1, F20C5.6, C33A11.2, mig-22, Y92H12BR.7, num-1, F53C3.4, let-526, zfp-1, pqn-53, snx-27, csk-1, pho-5, C32D5.10, wnk-1, rnp-1, lin-36, ekl-4, nyn-2, epc-1, R04E5.8,
cnk-1, F57G12.1, ced-5, fbxa-153, sam-10, ing-3, T10D4.6, bath-44, aipr-1, F13B12.6, atg-18, C06A5.3, emb-30, fzr-1, F20G4.2, cbpl-1, lin-26, Y43F8C.3, taf-2, tsct-2, smp-1, sel-8, vab-1, F26F12.3, ceh-58,
nra-3, tex-2, daf-18, mask-1, baz-2, F38B7.3, rin-1, rbr-2, mel-11, mig-38, F07C6.4, cap-1, K10C3.4, pxf-1, F58D5.5, fcho-1, tbc-1, scc-3, lsy-22, cash-1, unc-26, pqn-59, egrh-3, efn-4, tbc-20,
mbk-2, gsp-2, maco-1, mnk-1, hmr-1, flcn-1, F36D4.5, sax-7, mtm-3, ain-2, swsn-7, Y48G1C.12, rom-4, supr-1, ssl-1, Y50D7A.8, plp-1, nhr-20, C39F7.5, fnip-2, ulp-4, unc-101, tres-1, let-607, dpy-21,
pqn-41, ipla-6, pac-1, bet-1, magi-1, T11G6.5, sqv-5, ncl-1, lin-23, set-14, miz-1, unc-34, afd-1, egl-27, par-3, pis-1, ZK484.3, F53A2.9, rict-1, sax-3, xpo-1, daf-1, F53C11.5, kal-1, M01B2.10
